Organism: Homo sapiens
Source: GeneSigDB
Tissue: Colon
Study organism: Human
Platform: Custom cDNA Array
Source paper: PMID 16397240, SuppTable41

Genes (64):
AC011904.1, AC034207.1, AC073072.5, AC104304.1, ADAMTS12, AMDHD1, BCL2A1, BFSP1, BUB1, CCN4, CD93, CEMIP, CENPE, CLN3, COL1A2, CPAP, CPZ, CXCL10, CXCL2, DIO2, DLGAP5, ECT2, EREG, FABP7, FGF4,
FPR1, FRAS1, GABBR1, GNG5, GRIPAP1, HOXC9, IL13RA2, INHBA, KCNMA1, KRT23, MB, MED12L, MLLT3, MME, MMP1, MMP11, MMP3, MSX1, MYCN, MYL7, MZT1, NAV3, NEK2, NFE2L3, NKX3-1,
NUDT11, PADI2, PHLDA1, PLAAT1, PLP1, PLXDC1, PTGS2, SKA3, SLC34A1, SLCO1B3, SRPX2, STK4, TACSTD2, TBC1D27P

Signature: Colon_Grade06_77genes
Supplementary Table 4.  Expression fold-change and mapping position for those genes found to have a greater than 5-fold change in expression between the 17 tumors and 20 mucosa.
